Organism: Homo sapiens
Source: Harmonizome dataset DepMap CRISPR Gene Dependency
Set type: cell line
Association: gene-cell line associations by sensitivity of cell line to gene knockdown
Measurement: relative cell proliferation

Genes (664):
LGR4 SMIM12 GUCY1A1 FGFRL1 C8orf88 DSCAM TMEM35B SIRAL1 WLS PCDHB8 DDC KCNK13 MAGED1 CCNG1 TMEM184A PRKAG3 RNF146 SHC4 EGLN3 CPNE3 RDH10 KLK1 FZD5 SLC25A11 ULK1
TNKS2 ANP32A RAD21L1 GALNTL6 DMBT1 ATP6V0D2 ARRDC5 RPS27L BCL9L MLC1 TMEM45B LRP5 PPIG ZNF471 UMODL1 HACE1 PIWIL2 CUBN MTDH ZC3H11D ETFRF1 RUNDC3A SLC5A12 HGFAC CCNI
FAM162A ADAM9 STARD4 PLA2G2D KCNK18 NSUN6 PIGN KIR2DL1 HADH GGACT CSMD1 MMACHC VSIG10L BICDL1 ZNF776 ANGPT1 ABHD13 FAM110B GZMB SIGLEC6 PNPLA7 C16orf89 MUC17 PKDREJ HLA-E
LRRC58 KIAA0586 OR52A1 COLQ SELENOM UCKL1 IL12RB2 MFAP2 NPY1R TANK DVL1 BCO1 MTX3 DEUP1 ADAM22 IFFO2 LMTK2 ADGRA3 COL12A1 NOCT OR10T2 ZNF213 CEACAM6 TAS2R46 SKIL
CCDC62 SKOR2 PBK FPR2 KRTAP12-3 FOXA1 LRRC17 SMAD9 SLC37A1 NR2C1 CAPN2 PARPBP ELF3 FBRSL1 NFKBIA BTG1 CTXN3 OR6C76 IRF2BPL FOXC1 CRTC2 IHO1 ATG7 PIWIL4 LAMA2
RBM46 PAX1 GIP KIDINS220 GPR143 SERPINA4 LIG4 CAAP1 GPR137C XBP1 DGKD OR5H15 XAGE2 PIGT OSBPL1A CPNE6 ZNF415 TCEA2 FRMD3 RSPH1 MAP3K20 CRTC3 GNG2 SLC6A15 CASK
MTR APEX1 ZNF397 SDSL PYCR2 H2AC1 GSTO1 LY96 XAGE5 CBLL2 UBE2A STS SPRYD3 BEND2 YIPF6 ANXA1 SCN3B UGT1A8 NXPE3 KDM6B TTLL1 CDCA7L ARL6IP5 SYDE2 SLC41A2
H2AZ2 PEAK3 DDX53 PIGM SLN MC5R HAT1 SEPTIN6 SEMA7A ZNF92 NKX2-5 BTBD10 RPH3A INSL5 UBASH3B CD300LG QTRT2 NFE2L2 DRC11 LUM OR7E24 CETP PPP2R5C CYP2F1 S100P
CPNE5 NOAZFP OR5V1 TDRD1 UPP2 ZBTB1 OR2B6 HSPB8 DTHD1 NOS1 BCL9 MAFK DEF8 HOXB6 FOXN3 ARID4A PPIAL4G ZNF668 OR5M11 CD320 ABHD2 CEP15 TMEM256 SPAG7 GALK2
ZFAND3 C1QTNF9B CLEC1A ZNF597 HECW1 ASNSD1 TMEM240 PLEKHG6 UBE4A MTUS1 HOXA5 PUM3 MYL6B SERHL2 ACAP1 PCGF6 TFR2 ABHD18 VILL OR4B1 ZSCAN5A SLC32A1 RUNX1T1 KYAT3 AKAP9
ENOX1 TTC13 MPV17L NR4A2 FBXO22 EMILIN3 KIF26A NRN1 APOBEC2 MTNR1A ZC3H12C DAP PIGS RASIP1 NTPCR ACRBP GBX2 PANK3 VSIG10 PRR7 DNAJC16 LTB4R DBF4B ST8SIA5 AP1S3
ZNF726 SLC2A12 OR13F1 DLX6 TMIGD1 OR2H1 TMEM97 CLCNKA RAB11A CDC42SE2 RXRA GAS2 EMSY CSGALNACT1 FAM169A FUT1 FDX1 CMTM5 ADAMTSL5 SERPINA12 NUDT15 CA10 OR1A2 ZMYM6 DYDC1
HDAC4 TRIB2 OR2W1 ST3GAL6 HOXC8 ST6GALNAC3 MTMR1 PIK3CG RAB40C TAS1R2 WASHC2A CARD16 ANKZF1 DNAL4 UACA SPAG4 COL9A3 TAS2R50 CSTF2 OR13H1 DKK4 CDC14B PAPSS1 CHST4 MCTP1
IQCF5 ANXA8L1 VWA7 TRPC1 CRYGB EYA3 ZSCAN31 ST8SIA1 ADI1 NLRP11 RAB27A OR5M1 RFX2 SUCO MPP7 USP6 HELB SLMAP HMGCLL1 BRD1 XKR8 GAN UBQLN1 SBF1 KICS2
MYH3 M1AP BAG3 SRPK1 STIM2 AADACL3 ERVFRD-1 PCMTD2 TMT1B FAM220A CD151 PCYT2 CALML5 ADGRL2 PEX11B MCFD2 RAB23 OPTC ADPRM SYCP3 LRRC1 FAM131B FRG2B BOC ZSCAN10
IL15RA OSBP2 TIGD4 PCDH7 MUCL3 CFH PNLIPRP3 TEX44 TSSK4 PARN GOLGA7B PPP1R3E CNOT6 YWHAG RSRP1 DNAJC5G OARD1 CSNK1G3 DHRS4 ARHGAP44 IYD ZNF106 BTN3A3 CPXM2 ANO5
RGS2 STPG1 PUM2 ACCSL BICD1 CDK13 OR10G8 CYRIB ABR KBTBD7 FIGLA AGTR1 S100A6 PRDX3 CPT1B RAPGEF5 PABIR1 H2BC18 HIGD1B DCHS2 CITED2 CDA EEF1D RASA4B CCDC73
LYSMD2 ECI2 DMPK CRISP1 RDH5 RIMKLB NFKB2 CT47B1 AP3D1 KIFBP PCDHGA7 CST4 SPATA31G1 EDC3 C2CD2 EEA1 EXTL1 MUC12 EEIG1 TAS2R14 TMX4 DNAH2 GTSF1 MDP1 TAOK3
TOMM40L TBL2 MYH14 ASPNAT STPG2 EFNA2 PCMT1 ENDOV CNKSR2 CENPX KPNA1 NOSTRIN AMPD3 BRWD1 ZBTB45 SCIN DET1 KLHDC3 OR5W2 OR2A14 EVA1C FGD6 WSB2 SLC25A27 STMN3
DSPP TRAK1 LOXL1 OR5AC2 XPR1 TTC3 MUS81 GUF1 SHC3 SETD2 NAA16 OR4D10 ZSCAN21 AIMP2 ZNF845 USF1 TRHDE DGKQ ZNF620 PRG4 TLCD1 IL36RN LRRC30 ADGRE2 MICALL2
IRS2 RBM6 CCPG1 METTL23 METRN MAGEB16 HGH1 HNF1B HMGN3 OR1L3 NFKBIL1 ZNF558 WFDC9 MEMO1 TRIP12 PCDHB3 ACOT2 CDH8 AP3S1 WRN C2orf76 FANCF OR5L2 MAP2K5 PTAR1
RBIS SOBP MKKS RNF185 OTOL1 TMEM167A ADRM1 RARB NCR3 ZMYM3 ETNPPL FBXW12 DNAH7 USP15 DDX31 METTL21C FGL1 PSPC1 COL25A1 SPMIP3 CASP1 ZNF257 BCL7A C19orf47 OR2T2
PPM1N IGF1R RSBN1L CCDC78 MAGEB10 TMEM190 CTNNB1 FSCB TOX4 PCDHA10 ADGRF4 TMEM230 PEX19 SECISBP2L ABITRAM FAM135B AIM2 IFNL3 RRP8 GPNMB CCND3 TMEM59 TNFRSF19 ZFP36L2 GLIPR2
SLC45A3 DUSP4 TRAPPC10 SETD5 CIMIP6 SLC27A5 BAZ2A NIT1 ADORA2A PORCN TMPRSS2 GPRC6A DLEC1 CYP11A1 CACNB2 HES1 IGSF6 STAT6 CTSK ZNF653 EPHA5 PLPP4 CS FAM20A ZNF205
CALHM3 SULT6B1 PIN4 CCIN EFCAB13 DAXX FAIM STAT4 DCAF4 UXS1 DYRK2 ASCC1 ALDH16A1 LEMD3 TMEM239 PLCE1 GGA1 B3GNT9 ING5 ANO4 GATAD2B SLC36A1 ZBTB12 ZNF546 OR5D18
URGCP CAMTA2 OR2G3 EFNA4 TPGS2 CIDEB SLC5A6 SLC17A7 ACOT12 ARHGDIA QRICH1 DHRS1 OR4K1 DYNC2LI1 VPS26A XCR1 WNT8B CD7 PSG4 LMOD3 JPH4 UBA6 RNF217 ZFHX2 ZC3H6
FAM24A TYMP ADAT1 SSX5 SIGLEC11 USP38 WFDC10B UAP1 CNTN1 NHLRC1 TGIF1 VASP NCK1 GAS7

Gene list: NCIH2122
Lung Adenocarcinoma cell line (Cancer Dependency Map)
Link: https://depmap.org/portal/cell_line/ACH-000311
